Set: Wolman disease
Species: Homo sapiens
Database: Enrichr library Rare Diseases AutoRIF ARCHS4 Predictions
Set type: genes associated with a disease
Resource: https://amp.pharm.mssm.edu/geneshot/

Genes (200):
BCL3, C1QA, APOC1, SDF4, IL13RA1, TMEM51, SLC15A3, PI4K2A, TICAM1, F2, TOM1, NR1H3, NINJ1, TRIP10, PROC, AMBP, GAA, ARHGEF10L, SRXN1, ADORA2A, C5, PLAUR, MMP19, ITIH3, LHFPL2,
PSAP, OSGIN1, IRAK2, TNFAIP2, SERPINA1, IFI30, TNIP1, AMPD3, SIRPA, GNS, CYFIP1, APOC4-APOC2, CREG1, SPSB1, ARHGEF11, ARHGAP31, DHX58, ABHD12, SLC39A7, STAB1, C1QC, VSIG4, EPOP, CFB, GM2A,
ALDH4A1, PFKFB3, TMBIM1, LAMP1, SBNO2, GPR84, TSPAN4, TYMP, HMOX1, SNX9, TPRA1, TMEM63B, CTSL, NPC2, AHSG, INSIG1, IER3, GRAMD1A, CHMP4B, CD274, SELENOP, NIPAL4, SOCS3, MERTK, FUCA1,
SEMA6B, PXDC1, FLVCR2, IL1RN, LGMN, GRN, HEXB, P4HB, MSC, PILRA, NFKBIE, APOE, CXCL3, SLAMF8, DRAM1, SLC16A3, FTL, CXCL16, ITIH2, SLC43A2, CD163, PLD3, RNASE1, CTSA, CH507-9B2.1,
RRBP1, C2, PAH, KMO, PLEKHO2, EHD1, ATP13A3, RAB7B, CD40, POR, PLA2G7, ACSL4, CD14, RNF19B, PPIF, PLEKHM2, ABTB2, CAPG, LACTB, IFNGR2, CTSD, CYP27A1, FGL1, EMILIN2, TNS3,
LILRB5, METRNL, CTSH, APOH, SQSTM1, FNIP2, HNMT, MAN2B1, TJP2, NUCB1, FOLR2, ACP2, FPR3, AGT, MMP9, CCRL2, SLC39A14, SIGLEC1, SERPINA5, ACP5, TREM2, PKD2L1, IL27, RAB20, SLAMF7,
CTSZ, CCR5, CD68, KCNK13, ALB, MGAT1, ICAM1, OGFR, FTH1, SLCO2B1, C3, RELB, NECTIN2, SLC49A3, NFKB2, ZC3H12A, SERPINF2, SERPIND1, PIM3, UNC93B1, XXBAC-BPG116M5.17, SLC2A6, FCGRT, NAGLU, MAPKAPK2,
SPHK1, FAM20C, CSF1R, A2M, C4A, ABCD1, SRC, RAB5C, CYP1B1, MST1P2, PTPN1, CTSB, TRAF1, MS4A4A, CD63, CMKLR1, SEPHS2, CEBPB, ASGR2, LILRB4, MST1, GRINA, SQOR, NPL, ATRN
